NAD+-protein-aspartate ADP-ribosyltransferase activity
Mus musculus, Gene Ontology annotations

Catalysis of the reaction: L-aspartyl-[protein] + NAD+ = 4-O-(ADP-D-ribosyl)-L-aspartyl-[protein] + nicotinamide.

Identifier: GO:0140806
Parent terms: is a NAD+-protein mono-ADP-ribosyltransferase activity
Aspect: molecular function
Evidence codes: IBA biological aspect of ancestor; IDA direct assay; IEA electronic annotation; ISO sequence orthology; ISS sequence or structural similarity

Genes annotated directly (5):
- Tnks2 (tankyrase, TRF1-interacting ankyrin-related ADP-ribose polymerase 2): enables, IEA
- Parp4 (poly (ADP-ribose) polymerase family, member 4): enables, ISS; IEA
- Parp1 (poly (ADP-ribose) polymerase family, member 1): enables, IDA PMID:32822587; IBA; IEA; ISO
- Parp2 (poly (ADP-ribose) polymerase family, member 2): enables, ISS; IBA; IEA; ISO
- Tnks (tankyrase, TRF1-interacting ankyrin-related ADP-ribose polymerase): enables, IEA

Genes annotated directly: enables, ISS; IEA; ISO (7):
Parp10 Parp11 Parp12 Parp16 Parp3 Parp6 Tiparp
